Organism: Homo sapiens
Source: ChEA3, GTEx co-expression library
Content: the 300 genes whose expression follows the factor's most closely across GTEx samples

Co-expressed genes (300):
ZNF75D, HFE, CRYZL2P, EXOC3L1, HEBP1, SEMA3D, MLEC, ACKR5, CCM2L, GIPC2, TBC1D8B, SNX5, KLHL14, GHDC, DNASE1L3, PARP3, GLB1, TSPAN12, SLC40A1, LINC01852, DCTD, GANAB, HHEX, WDR5B, FUCA2,
CALR, ABHD14B, PHACTR2, NR5A1, SNTB1, PDIA3, DDOST, HEXA, HSD17B4, STAB2, SHLD2, SLC35F5, GSTK1, C5orf15, RMDN2, ST3GAL1, RGL3, PGBD2, CLN5, LINC01444, NTN4, SCARF1, MESD, LY6S-AS1, LINC00106,
MAT2B, RNF213, ACSF2, GNS, PLVAP, RAG2, GSDMD, OR5AK2, SLC17A5, PDIA6, STAB1, VCAM1, ZNF160, EPOR, TGOLN2, CAAP1, PDSS2, HYAL1, PCDH12, ZNF737, HYAL2, TMT1A, FAM111A, WDR72, FHOD1,
CIAO2A, GALM, TLX1, TM9SF1, PRDX3, GOLGA8M, TPMT, BTN2A3P, C1QTNF1-AS1, KCNQ1, TCTN3, RPN2, ZNF234, IVD, TM4SF18, SLC30A5, DIO1, PDIA5, FLT4, MCFD2, SRSF6, TLX1NB, FAM120A, NAGLU, ELAC1,
C1QC, C1QA, C1QB, FUCA1, CREB3L2, SLC35B3, ACAD10, TMEM184C, IYD, ARHGAP18, SLC5A8, SLC2A10, NCOA1, ZNF486, ARFGEF2, SNX2, VSIG10, TPP1, SELENOF, HSP90B1, SLC26A4, SUMF2, TBX3, CTSB, CD164,
IL15, FOXE1, CLK2, HIBADH, TEX261, KDELR1, LINC01537, IDH1, SETDB2, LILRB5, LINC02036, CTSA, RNF128, ETAA1, NCSTN, SEC11A, MCCC2, LCN12, SMCO4, TSHR, ITGA9, CMTR2, TRAPPC3L, PAPSS2, WDR47,
MS4A7, POFUT1, LEPROT, SUCLG2-DT, BORCS7, TMCO1, POP5, HDHD3, CD5L, MINPP1, MANCR, EPHX1, SGSH, PIGO, SPG11, DAB2, HEG1, ABCC3, SF3B1, PPIB, DPY19L4, SCPEP1, RRBP1, AOX1, ERGIC1,
KDELR2, COPB1, PAX8, CERS2, NRP1, PITHD1, STT3A, LINC02138, TG, TM9SF2, CCDC122, MAGT1, GMPR2, SLC39A7, C2CD2, FAM131A, RARS2, LIPA, HRAS, TNK2, UBA7, SH2B3, TLR3, SUCNR1, ARHGEF40,
QNG1, LINC01470, LRRC37B, SNX1, SPIC, CPVL, RPN1, GABPA, SACM1L, VSTM4, HHAT, CYYR1, RER1, SLFN11, HPS3, CCSAP, HEXB, ENOSF1, TPO, TMEM267, LINC00896, NPY1R, LMAN1, TMBIM6, CABP4,
TXNDC5, LIPG, RBM47, PDIA4, INSR, TMEM245, NIT1, NEU1, NHLRC3, GORAB, ACADVL, LINC01569, ZNF804B, KCNMB3, LAMB2, CCL24, ZNF69, TLE6, CXCL13, INTS14, LNCNEF, PARM1, HELQ, DBR1, TRIM5,
MTHFD2P1, SLC26A7, TMCO4, IREB2, ITFG2, INPP5J, HEMK1, TSPAN31, CAT, LINC02260, VESTAR, ACCS, OCEL1, ELMOD2, ANKRD13B, LGMN, GUSB, GGA2, CORO1B, FPGT, PHYKPL, TMEM14C, COPB2, SLC38A10, SLC25A24,
TMEM64, WASHC5, ATG5, BTN3A3, RAB13, NID2, KCTD21-AS1, CAMSAP1, PPCS, USP40, CD63, PPIL2, PRTG, CXCL6, TRIP11, ABCA9-AS1, MGST1, RAB29, ROBO4, CRIPTO, RDX, NEK8, RMND1, EPHB4, GSK3A

Transcription factor: RAG1 (recombination activating 1)
